Organism: Homo sapiens
Source: Enrichr library GlyGen Glycosylated Proteins 2022
Set type: proteins carrying a glycan
Resource: https://www.glygen.org/

Genes (9):
KMT2A FLT1 ORM1 APOD ACE2 PTX3 C3 APOB OSMR

Gene list: G39446WN
